# FIPRONIL

Organism: Homo sapiens
Source: Probes & Drugs

Targets (21):
- CYP3A4 (cytochrome P450 family 3 subfamily A member 4): biochemical pActivity 4.6
- GABRA1 (gamma-aminobutyric acid type A receptor subunit alpha1): biochemical pActivity 8.64
- GABRA2 (gamma-aminobutyric acid type A receptor subunit alpha2): biochemical pActivity 8.64
- GABRA3 (gamma-aminobutyric acid type A receptor subunit alpha3): biochemical pActivity 8.64
- GABRA4 (gamma-aminobutyric acid type A receptor subunit alpha4): biochemical pActivity 8.64
- GABRA5 (gamma-aminobutyric acid type A receptor subunit alpha5): biochemical pActivity 8.64
- GABRA6 (gamma-aminobutyric acid type A receptor subunit alpha6): biochemical pActivity 8.64
- GABRB1 (gamma-aminobutyric acid type A receptor subunit beta1): biochemical pActivity 8.64
- GABRB2 (gamma-aminobutyric acid type A receptor subunit beta2): biochemical pActivity 8.64
- GABRB3 (gamma-aminobutyric acid type A receptor subunit beta3): biochemical pActivity 8.64
- GABRD (gamma-aminobutyric acid type A receptor subunit delta): biochemical pActivity 8.64
- GABRE (gamma-aminobutyric acid type A receptor subunit epsilon): biochemical pActivity 8.64
- GABRG1 (gamma-aminobutyric acid type A receptor subunit gamma1): biochemical pActivity 8.64
- GABRG2 (gamma-aminobutyric acid type A receptor subunit gamma2): biochemical pActivity 8.64
- GABRG3 (gamma-aminobutyric acid type A receptor subunit gamma3): biochemical pActivity 8.64
- GABRP (gamma-aminobutyric acid type A receptor subunit pi): biochemical pActivity 8.64
- GABRQ (gamma-aminobutyric acid type A receptor subunit theta): biochemical pActivity 8.64
- LEO1 (LEO1 component of Paf1/RNA polymerase II complex): biochemical pActivity 8.64
- LMNA (lamin A/C): biochemical pActivity 5.25
- NR1I2 (nuclear receptor subfamily 1 group I member 2): biochemical pActivity 4.82
- RORC (RAR related orphan receptor C): biochemical pActivity 4.7
